# PARK2

Organism: Homo sapiens
Source: Harmonizome dataset Pathway Commons Protein-Protein Interactions
Set type: interacting protein
Association: protein-protein associations from low-throughput or high-throughput protein-protein interaction data
Measurement: association by data aggregation

parkin RBR E3 ubiquitin protein ligase. The precise function of this gene is unknown; however, the encoded protein is a component of a multiprotein E3 ubiquitin ligase complex that mediates the targeting of substrate proteins for proteasomal degradation. Mutations in this gene are known to cause Parkinson disease and autosomal recessive juvenile Parkinson disease. Alternative splicing of this gene produces multiple transcript variants encoding distinct isoforms. Additional splice variants of this gene have been described but currently lack transcript support. [provided by RefSeq, Jul 2008] (NCBI Entrez Gene Database, 5071)

Genes (390):
PSMD8, CASK, PIK3C3, HSPA5, OPA1, CCNA1, TCP1, PRKACA, MARCHF5, HNRNPC, SLC25A13, HNRNPU, ATXN3, STOML2, MRPS23, MTARC1, LMNB1, MDH1, RUVBL2, GRIN2B, PCCB, MCL1, PSMA6, RPS27A, HNRNPA2B1,
HDAC4, TUBG1, PSMD7, BAG2, UBB, PSMB4, H1-0, VCL, AGK, HTRA2, HSP90AA1, RGS3, SRSF1, HSPA9, UBE2D3, RALY, EIF4B, CCNE2, ATP5PO, NDUFS4, CKAP4, PSMB3, XRCC6, FIS1, CHGB,
HSP90B1, RPS6, PDIA4, NRF1, ACTBL2, ZNF746, SRSF2, TRAF2, UBE2J2, LMNA, GAPDH, CALML3, PSMC1, RPL22, SRSF9, AIMP2, RHOT1, BAG5, PRRC2C, DLG4, PABPC1L, IGF2BP1, ACTB, ZC3H15, PSME2,
HNRNPD, PARK7, DLG1, PAFAH1B2, HNRNPH3, TOMM20, PSMD12, HSPA1B, NDUFA10, HADHB, PSMD2, TUBA1A, IMPDH2, UBE2G1, PSMB7, SLC25A5, MAPK1, PSMD6, ESRRA, HSPA1L, H4C6, CASP1, RPL6, VDAC3, HSPA4,
PSMA3, PDCD2, CUL1, DDX17, PSMB5, STUB1, SNCA, MARCKS, TBC1D15, MRPS18B, PSMB6, TOMM22, VGF, HK1, TGM3, MRPS28, TFRC, UBASH3A, ATXN2, PSMA5, PSMA7, ARRB2, ARR3, GSDMA, PSMC6,
RPL13, PSMD14, PCCA, EEF1A2, TENT5C, MRPS15, HNRNPA3, NME2, DBT, HDGF, MEOX1, SYN1, PSMC2, CPT1A, RPL4, PRPF6, MATR3, HSPA8, FBXO7, CHPF, MARCKSL1, PAAF1, UBE2L3, EP300, PICK1,
RPL7A, AMOT, PRDX1, ACTA1, PSMD10, RPS14, RPL12, CCT3, TUBA4A, AIFM1, UBE2M, MCCC2, SET, SERBP1, RPL26L1, H1-2, HEXD, UBE2L6, CHGA, HNRNPCL1, PSMC3, NDUFS2, MFN2, UBE2E2, HSP90AB1,
SEPTIN4, SYT11, DNAJB1, AMBRA1, FBXW7, RPL8, NACA, CLPX, CHCHD3, MYL12A, PACRG, CAMK2A, CALR, DDX47, TRIP13, DNAJA1, SART1, CCNE1, TARDBP, TPM4, NEDD8, LIMK1, ESRRB, RPLP0, GPD2,
REL, HSPD1, RHOT2, PTCD3, SYNCRIP, CRX, VDAC2, RUVBL1, MEOX2, PSMD3, DLX2, SNRNP200, GCNT2, CYB5R3, LRRK2, HNRNPA1, MRPS27, SRSF3, CSNK1A1, SLC25A3, PSMA4, ELAVL1, SENP8, CBX3, MRPS7,
PSMC4, UBE2J1, RBCK1, ANXA2, HNRNPM, ATP5F1C, MRPL12, PABPC3, ALB, UBE2G2, RAD23A, RNF41, VCP, RPS2, FUS, PINK1, VDAC1, PSMC5, PSMD11, NPM1, HSDL2, CDK5, HOMER1, DNM1L, ESRRG,
ACSL1, SLC25A24, PRKCSH, UBE2D2, CBX1, HNRNPH1, ATP5F1A, CCT2, PRPF19, IKBKG, DDX5, HK2, ARIH1, NACC1, PDIA6, SLC11A2, PIP, TUBB6, TPM3, GPR37, RAD23B, ATAD3A, DAP3, CASP8, COXFA4L2,
ADRM1, HSPA6, NDUFS3, BCL2L2-PABPN1, RAD1, RPL23A, TOMM40, RPS20, HNRNPK, TUBB4B, RAC1, UBE2V1, TUBB1, ATAD3B, RPS19, ATP5MF, APP, VIM, DDIT4, PSMA2, CISD1, NTPCR, ATP2B3, RPS16, UBC,
YWHAH, PSMB1, MAPT, DDX3X, CALU, HNRNPDL, MRPS22, FBP1, HSPA2, MFN1, BCL2L1, P4HB, BECN1, PRPS1, TPM1, TOM1, CIRBP, EPS15, SQSTM1, NEFL, PLCG1, ABL1, PSMD4, SNCAIP, TUBB,
PSMD5, MDH2, NEFM, AGPS, UBASH3B, PSME1, RBM8A, SLC25A1, BCL2, TXN, SFPQ, INA, TCF4, ARRB1, TAX1BP1, YBX3, HNRNPR, LRPPRC, NIPSNAP1, PSME3, HNRNPF, ACSL4, YWHAE, H2AC1, MCM7,
GBA1, RANBP2, PGAM5, RCN2, MRPS31, UBE2E1, MYO6, RPL7, SLC6A3, AMY2B, EEF1A1, ATP2B1, PSMD9, TUBA3C, PSMD13, RPS25, UBE2N, PSMA1, CYB5R1, CALCOCO2, SSBP1, TUFM, TUBA1C, RPS8, SEPTIN5,
PSMD1, CASP14, ACTA2, SLC25A4, BACH1, ABCE1, PSMB2, PCNA, RGS2, C1QBP, TOMM70, CEP55, SIM2, VAT1, RFC4

Link: http://www.ncbi.nlm.nih.gov/gene/5071
